Organism: Mus musculus
Source: miEAA, GO Annotations indirect mature

microRNAs (1):
mmu-miR-541-5p

microRNA set: deoxyhypusine synthase activity (GO:0034038)
